Organism: Danio rerio
Source: FishEnrichr library GO Biological Process GeneRIF Predicted zscore
Set type: genes predicted for the term from their co-expression with genes already linked to it

Genes (60):
- mespaa (mesoderm posterior aa)
- ift54 (intraflagellar transport 54)
- slc2a10 (solute carrier family 2 member 10)
- daw1 (dynein assembly factor with WD repeats 1)
- cetn4 (centrin 4)
- map9 (microtubule-associated protein 9)
- prok2 (prokineticin 2)
- cftr (CF transmembrane conductance regulator)
- ttll3 (tubulin tyrosine ligase-like family, member 3)
- nkx2-5 (NK2 homeobox 5)
- ncln (nicalin)
- myod1 (myogenic differentiation 1)
- casp2 (caspase 2, apoptosis-related cysteine peptidase)
- slc26a2 (solute carrier family 26 member 2)
- dzip1l (DAZ interacting zinc finger protein 1 like)
- gsdf (gonadal somatic cell derived factor)
- elavl2 (ELAV like RNA binding protein 2)
- mboat4 (membrane bound O-acyltransferase domain containing 4)
- vipas39 (VPS33B interacting protein, apical-basolateral polarity regulator, spe-39 homolog)
- stk36 (serine/threonine kinase 36 (fused homolog, Drosophila))
- drc4 (dynein regulatory complex subunit 4)
- gtpbp3 (GTP binding protein 3, mitochondrial)
- cnpy1 (canopy FGF signaling regulator 1)
- piwil2 (piwi-like RNA-mediated gene silencing 2)
- foxj1a (forkhead box J1a)
- cep72 (centrosomal protein 72)
- wee1 (WEE1 G2 checkpoint kinase)
- mustn1a (musculoskeletal, embryonic nuclear protein 1a)
- kif17 (kinesin family member 17)
- cc2d2a (coiled-coil and C2 domain containing 2A)
- bbip1 (BBSome interacting protein 1)
- sycp1 (synaptonemal complex protein 1)
- ift88 (intraflagellar transport 88 homolog)
- pgr (progesterone receptor)
- ift56 (intraflagellar transport 56)
- dnaaf4 (dynein axonemal assembly factor 4)
- nphs1 (NPHS1 adhesion molecule, nephrin)
- dnaaf11 (dynein axonemal assembly factor 11)
- ahi1 (Abelson helper integration site 1)
- ddx4 (DEAD-box helicase 4)
- fdx1b (ferredoxin 1b)
- ruvbl2 (RuvB-like AAA ATPase 2)
- esr2b (estrogen receptor 2b)
- arl6 (ARF like GTPase 6)
- cyp11a1.2 (cytochrome P450 family 11 subfamily A member 1, tandem duplicate 2)
- cfap53 (cilia and flagella associated protein 53)
- ehd1b (EH domain containing 1b)
- cdkl1 (cyclin dependent kinase like 1 (CDC2 related kinase))
- ift38 (intraflagellar transport 38)
- nptx2a (neuronal pentraxin 2a)
- dmrt1 (doublesex and mab-3 related transcription factor 1)
- clrn1 (clarin 1)
- cfap298 (cilia and flagella associated protein 298)
- amh (anti-Mullerian hormone)
- tcf21 (transcription factor 21)
- musk (muscle, skeletal, receptor tyrosine kinase)
- aldh1a2 (aldehyde dehydrogenase 1 family, member A2)
- ptgdsb.1 (prostaglandin D2 synthase b, tandem duplicate 1)
- odad3 (outer dynein arm docking complex subunit 3)
- thraa (thyroid hormone receptor alpha a)

Set: androgen metabolic process (GO:0008209)
